GO term: positive regulation of termination of RNA polymerase II transcription
Species: Drosophila melanogaster
Database: Gene Ontology annotations
Description: Any process that activates or increases the frequency, rate or extent of termination of RNA polymerase II transcription.
Identifier: GO:1904595
Synonyms: positive regulation of RNA 3'-end formation by RNA polymerase II; positive regulation of RNA polymerase II transcription termination; positive regulation of transcription termination from Pol II promoter; positive regulation of transcription termination from RNA polymerase II promoter; up regulation of RNA 3'-end formation by RNA polymerase II; up regulation of RNA polymerase II transcription termination
Parent terms: is a positive regulation of termination of DNA-templated transcription; is a regulation of termination of RNA polymerase II transcription
Regulates: positively regulates termination of RNA polymerase II transcription
Aspect: biological process
Evidence codes: IGI genetic interaction; IMP mutant phenotype

Genes annotated directly (3):
- CG10887 (uncharacterized protein): involved in, IMP PMID:39332828
- CG12674 (uncharacterized protein): involved in, IGI with CG10887 PMID:39332828
- CG14930 (uncharacterized protein): involved in, IGI with CG10887 PMID:39332828
